# RQC complex

Organism: Canis lupus familiaris
Source: Gene Ontology annotations
Aspect: cellular component
Evidence codes: IBA biological aspect of ancestor; IEA electronic annotation

A multiprotein complex that forms a stable complex with large ribosomal subunits (60S in eukaryotes and 50S in prokaryotes) containing stalled polypeptides and triggers their degradation (ribosomal quality control). In budding yeast, this complex includes Cdc48p, Rkr1p, Tae2p, Rqc1p, Npl4p and Ufd1p proteins.

Genes annotated directly (3):
- LTN1 (listerin E3 ubiquitin protein ligase 1): part of, IEA; IBA
- NEMF (nuclear export mediator factor): part of, IBA; IEA
- TCF25 (transcription factor 25): part of, IBA; IEA

Identifier: GO:1990112
Synonyms: ribosome quality control complex; ribosome-bound quality control complex
Parent terms: is a protein-containing complex
